Organism: Sus scrofa
Source: Gene Ontology annotations
Aspect: biological process
Evidence codes: IBA biological aspect of ancestor; IEA electronic annotation

Genes annotated directly (1):
- TPK1 (thiamin pyrophosphokinase 1): involved in, IEA; IBA

Genes annotated directly: involved in, IEA (4):
- SLC19A3 (solute carrier family 19 member 3)
- SLC19A2 (solute carrier family 19 member 2)
- THTPA (thiamine triphosphatase)
- SLC25A19 (solute carrier family 25 member 19)

GO term: thiamine diphosphate biosynthetic process
The chemical reactions and pathways resulting in the formation of thiamine diphosphate, a derivative of thiamine (vitamin B1) which acts as a coenzyme in a range of processes including the Krebs cycle.
Identifier: GO:0009229
Synonyms: thiamin diphosphate biosynthetic process; thiamin pyrophosphate biosynthesis; thiamin pyrophosphate biosynthetic process; thiamine diphosphate anabolism; thiamine diphosphate biosynthesis; thiamine diphosphate formation
Parent terms: is a thiamine diphosphate metabolic process; is a thiamine-containing compound biosynthetic process; is a organophosphate biosynthetic process
